non-hodgkin's lymphoma
Homo sapiens, Harmonizome dataset GAD Gene-Disease Associations

disease cluster belonging to disease group cancer (Genetic Association Database)

Set type: disease
Association: gene-disease associations curated from genetic association studies
Measurement: genetic association by data aggregation from genome-wide association and other genetic association studies

Genes (23):
IL1A, GSTT1, TNF, NOD2, IL1RN, FCGR3A, MTR, NAT1, SHMT1, SLC19A1, PON1, LTA, CYP1A1, BCL2, IL6, GSTM1, IL10, NAT2, MTHFR, MYC, IL1B, IL2, TYMS
